PD118968
Homo sapiens, Probes & Drugs

Targets (9):
- HPGD (15-hydroxyprostaglandin dehydrogenase): biochemical pActivity 5.4
- CYP3A4 (cytochrome P450 family 3 subfamily A member 4): biochemical pActivity 5.0
- FFP: biochemical pActivity 4.45
- MAPT (microtubule associated protein tau): biochemical pActivity 5.28
- HSD17B10 (hydroxysteroid 17-beta dehydrogenase 10): biochemical pActivity 6.2
- KDM4E (lysine demethylase 4E): biochemical pActivity 6.4
- KMT2A (lysine methyltransferase 2A): biochemical pActivity 4.55
- MEN1 (menin 1): biochemical pActivity 4.55
- ALDH1A1 (aldehyde dehydrogenase 1 family member A1): biochemical pActivity 5.55
